Structure: outer sheath cell
Species: Drosophila melanogaster
Database: Alliance of Genome Resources curated wild-type expression
Description: Cell on the outer surface of the embryonic midgut. It is mesodermal in origin and derives from precursors cells that form a row attached to the dorsal side of the visceral mesoderm at stage 12. There are a group of these.
Identifier: FBbt:00001052
Parent terms: is a visceral trunk mesoderm derivative

Genes expressed here (2):
- l(3)12E7 (lethal (3) 12E7): (embryonic stage, in situ reporter) PMID:28305845
- l(3)9D4 (lethal (3) 9D4): (embryonic stage 14, in situ reporter) PMID:28305845; (embryonic stage 15, in situ reporter) PMID:28305845; 5 more
